# cerebellar Purkinje cell layer morphogenesis

Organism: Mus musculus
Source: Gene Ontology annotations
Aspect: biological process
Evidence codes: IMP mutant phenotype; ISO sequence orthology; ISS sequence or structural similarity

The process in which the anatomical structure of the cerebellar Purkinje cell layer is generated and organized. The Purkinje cell layer lies just underneath the molecular layer of the cerebellar cortex. It contains the neuronal cell bodies of the Purkinje cells that are arranged side by side in a single layer. Candelabrum interneurons are vertically oriented between the Purkinje cells. Purkinje neurons are inhibitory and provide the output of the cerebellar cortex through axons that project into the white matter. Extensive dendritic trees from the Purkinje cells extend upward in a single plane into the molecular layer where they synapse with parallel fibers of granule cells.

Genes annotated directly (4):
- Sptbn2 (spectrin beta, non-erythrocytic 2): acts upstream of or within, IMP PMID:20231455
- Cntnap2 (contactin associated protein-like 2): involved in, IMP (part of cerebellum development) PMID:32675284
- Atp2b2 (ATPase, Ca++ transporting, plasma membrane 2): acts upstream of or within, IMP PMID:17409239
- Coq8b (coenzyme Q8B): involved in, ISS; ISO

Further genes annotated to more specific terms (21):
Atxn2, Lhx1, Cacna1a, Whrn, Foxp2, Atp7a, Skor2, Gba1, Faim2, Ttc21b, Ldb1, Dll1, Agtpbp1, Ttll1, Kif14, Psap, Rora, Slc25a46, Lhx5, Herc1, Cend1

Identifier: GO:0021692
Parent terms: is a anatomical structure morphogenesis; part of cerebellar Purkinje cell layer development; part of cerebellar cortex morphogenesis
Child terms with annotated genes: cerebellar Purkinje cell layer structural organization (2); cerebellar Purkinje cell layer formation (20)
